Organism: Homo sapiens
Source: DISEASES (Jensen lab), experiments channel; confidence from 1 to 5

Genes annotated directly (2):
- FSHR (follicle stimulating hormone receptor): confidence 1, TIGA
- SIM1 (SIM bHLH transcription factor 1): confidence 2, TIGA

Term: impotence
A sexual dysfunction that is characterized by persistent or recurrent inability to achieve or to maintain an erection during sexual activity.
Identifier: DOID:1875
Synonyms: erectile dysfunction; male impotence; male sexual impotence; sexual impotence
Parent terms: is a sexual dysfunction
